Gene list: ZSCAN21
Species: Homo sapiens
Database: Harmonizome dataset JASPAR Predicted Human Transcription Factor Targets 2025
Description: zinc finger and SCAN domain containing 21.  (NCBI Entrez Gene Database, 7589)
Link: https://ncbi.nlm.nih.gov/gene/7589
Set type: transcription factor
Association: target gene-transcription factor associations predicted using known transcription factor binding site motifs
Measurement: association by computational motif search

Genes (2460):
H4C15 H3C7 OR4F17 NUDT13 H2BC4 PSMB7 SERPINA9 MPP2 CFI BCL11B ZNF547 NPIPB3 NPIPB4 OR10G4 KRTAP4-4 CLSTN1 METAP1 ASB17 UBAP1L MPC1L GNPDA1 COA1 PCDHA6 MPG PGAP1
SUGCT ANKRD37 ST18 ZNF302 SCGB2B2 ZNF280A RAB7B RNF144B ERVV-1 GYPE GRIA4 SPG11 WFDC6 SLC25A21 TPGS1 PROC NIP7 OR52B2 TLCD5 MRPS35 PTPRM OARD1 LGALS12 HIKESHI TMEM140
OR6S1 PKD1L2 PXDNL FRMPD2 CAPZA2 VEGFD SPINT4 PCNA ABCB11 NIPSNAP3A KCNH8 RIMBP2 RARB PCDHA11 ZNF22 IL31RA TUBB6 PPIL3 PFN2 GDPGP1 RPN2 NAA40 OR2H2 PRPS1L1 LRIT1
MLC1 CHGA TVP23C-CDRT4 PPIAL4E PLCD4 GPR32 EYS H2AC11 KLF5 ZYG11A RAP1A IAPP SMIM18 SWT1 ZBED1 DHRSX OR12D1 TOX4 LIAT1 IDS LORICRIN SMIM44 SNX4 ZUP1 FAR1
NPL PCDHA10 OR10H2 TMEM156 CLEC20A TMCO4 RRAD HNMT TMED7-TICAM2 IPCEF1 ADAMTS12 LCE6A PGAM4 ZKSCAN1 MTHFD2L TMPRSS4 MITF UQCRB KDELR2 SELENOP ZNF212 SLC16A9 ERC2 PI16 RPL38
FCRLB DNPEP USH2A THBS1 NELL2 MAPRE2 OR1S1 TTC24 GID8 NIF3L1 OSTN UBXN10 ANXA3 KRT27 FANCG DNAAF3 SMAD3 OTUD6A MRPL48 DESI2 CDS2 VN1R5 SCGB2A2 ADAM22 TMEM214
SPRR2E FAM25G MDFIC2 PLPP6 RLIG1 SELPLG TPSB2 EIF3B AQP8 RCVRN VIT MYH13 EPGN DCBLD1 RNF7 FAM47C NANOGNB CLEC4C SEPSECS EPG5 HOOK2 SLC39A13-AS1 SIRPB1 PDE6G ACTL10
OR5AK2 CCNYL1B LIN7C TMED1 EFCAB10 HTR3D OR5B21 MAD2L1 LGALS3 DLC1 SAA4 POLG2 CYFIP2 CYBC1 HLA-DQB2 LHX8 POLR1E OR10D3 FMR1NB TRIM60 CLK4 TCIM PPP3R1 ZNF416 GBP1
UQCRC1 PP2D1 TBX18 LARS1 C1QB NDNF SPSB2 GLI3 SLC9A9 BPNT1 DLX6 TUBAL3 ASIC2 VSIG4 ELOC SPANXA2 GSTA3 SOX4 MSTN SNX2 LYST OR9G9 ADGRV1 ZNF551 ZC3H12D
ODAM MCM3 RIMOC1 DIXDC1 PNKD KRTAP24-1 CACNA1D TIGAR AOAH MTRFR NUBPL DEFB110 PIBF1 OSBP2 OPN1SW VCAM1 SIPA1L2 RAB30 FSHB SCFD2 S100A9 TEX13D NDST4 CBLIF RDH12
CPA2 GIMAP2 ADRM1 HTR2B SERPINA2 LPP OR13G1 PLXNA4 PCDHB11 KIAA0825 KGD4 HNRNPCL4 RPS3 ARIH1 ITIH4 XIRP2 BLOC1S5 ABCC10 FIGNL1 PWWP3B GPRC5A MYH2 ALDOC EYA3 SULT1C4
MAT2B OR8D4 GATC TRIAP1 CHST14 USP26 ARHGAP15 TXNIP ULK4 LTBR DIAPH2 PLCH1 CEP152 MAGIX ZBTB1 ASCL5 CAPN8 CAMSAP3 CLTA GMNN LINC02893 OR10G2 CDK7 AARSD1 RGL4
HACD4 METTL14 ADAMDEC1 TM4SF4 OR10A6 ZPLD1 SLC14A1 YBEY PRR27 MCM3AP SLC25A52 GFI1B RSPH14 RAB36 MARCHF2 HMGXB3 SRGAP2 NDUFB7 TSPAN1 IL36R RGS18 SCGB2A1 RPGRIP1 DEFB108B NOL11
GMEB1 GEMIN2 NEBL SIAH3 CYP2D7 CWC27 PRDX5 PDCL2 LSG1 PITX2 CLDN5 OR2T3 FAM111B PROX2 TMEM39B RFXANK APCS DCAF8L2 MYOZ1 CEPT1 ECD SH3BP5 SLC26A7 ORC5 SPMIP1
MED17 CPNE2 RAPGEF3 ACOD1 ABITRAM GLMN GARRE1 MAP1LC3B2 KHDRBS2 BRWD1 CADPS2 H2AP PSMA3 OSGEPL1 TIGD6 GUCA2B VAPB ACOT2 RNF220 KCNA2 TBCEL ANKRD46 LINC02854 RNASE7 GNAO1
SENP8 CCZ1B GARIN6 DRD5 ZIK1 SLC48A1 HPS3 SCHIP1 HARBI1 OR2L2 UTS2 IFIT1B CHRFAM7A PIGC TMEM45A GDA ERGIC3 KCNN4 PPP1R15B RHOJ TCP11L2 MBLAC1 NSD1 FGF1 ZBED2
OVCH2 MALRD1 TUBB8B LGMN OR13J1 KRTAP4-6 ZNF705D TTF2 SLC23A1 FYB2 XKR3 PPAN-P2RY11 OR4D11 POMP DIO2 TMEM63B PLGLB1 ASCL4 CD300LD FGD2 MYO18B PLAUR JAML NLRP14 ZNF214
PCDHGA4 ABCA6 ILF3 SSR3 COPS7A LBR LINGO4 OR51A4 SPDYE18 SPATA17 MIURF PRAMEF15 PPP1R15A MYL7 KRTAP4-12 SCCPDH PUS7 KLHL8 SGK3 VPS36 DNAH9 BLID ZC3H15 OR10W1 ITIH1
GRIA2 MILR1 KAZN HACD3 RABGAP1 FYRD1 NANOS3 RANBP6 VPS72 EXOG TMC1 RTEL1 STMN3 METTL2A SLC27A2 ARHGEF6 IL4R PPP4C CORO7-PAM16 PAK4 TMOD1 IGFL4 CCDC197 PEX39 MCM8
LETMD1 CBR3 AVEN ATG101 FABP12 MED24 SLC25A4 PLAU LGALS7B MSANTD3 AGTRAP FFAR2 FDCSP THRSP CHCHD3 RAB11A DMTF1 TAS2R16 TP53BP1 IL9R C1QBP GABPB2 CDC42SE1 IL6 KRT23
MPHOSPH9 PRSS53 EIF3I CDPF1 SKAP2 FZR1 AQP2 UNK PCARE FCRL4 MMP25 ORC6 CFLAR TAF11L11 MS4A15 ACTR1A ATCAY ZNF213 LCN15 NME5 MARVELD1 OR51I1 KCNJ6 MMP2 SLC7A8
GNPTAB EXTL3 STX4 TMEM74 ZNF81 POLR1B RBMXL3 WDR73 NLRP2 ICAM3 S100A7A GNB5 HDGF LOC102724023 PIWIL3 GPR151 PDCD4 ZNF575 AEBP2 CDC73 ISY1-RAB43 CRYGS FER EMC7 HNF1A
HABP2 SEPTIN8 CLBA1 NISCH NDUFA8 PDGFRL STAP1 FMO4 CEACAM18 TRDN SLC36A1 PALMD IPO8 CAP1 BTLA TNPO1 ZNF358 ANGPTL1 LYZ FAM227B APEX2 FRMD7 GASK1B CDK12 KLHDC7A
PRAMEF14 ZNF222 CFAP97D1 PRAMEF13 SLC39A9 CFC1B SPANXB1 PDSS2 TFF2 MYCT1 TMC5 PKD2L2 HCLS1 CST7 NPRL2 BLTP1 PTPN22 TARP MINAR1 GPC5 LHFPL7 SNX8 TMC3 ITGA3 ASCC1
ZNF610 KCNJ5 RRAS2 SOS1 YIF1B QTRT2 CRIPTO3 CD226 C1S OR52K2 ZIM3 NFKB1 HIGD1B DNAH14 ARHGEF7 HFE LEKR1 FPGT-TNNI3K OR4A5 MKRN2OS OR9K2 SKA3 FEM1C MRPL57 SBSPON
SPINK6 PCMT1 RPL41 CLEC3B LCE3C BTNL2 CCNL2 PMF1-BGLAP HMOX1 STYXL2 NCR1 MYOT MED6 WDR49 PBDC1 GALNT1 PPARD VIL1 LDLR NUF2 OR9H1 MAML3 HAO1 CCDC178 MPZL3
GDNF MRPS25 TAF1B GPR137B PIGO KANSL1L GLP2R ETDB GSG1L2 RBP7 TIPE2 TNFAIP8L2-SCNM1 DNAI1 CETN1 SLC35A2 DUT GGCX CRB1 AKAP14 ZNF682 GPSM2 CHMP7 TEFM CTAGE8 FCF1
CNDP2 AREL1 TMEM128 NT5DC1 ZWILCH VAMP8 DDR1 FAM153A SCGB1D4 MRPS11 MRPL46 NQO2 FABP2 PDPK1 SLC22A24 CDKAL1 TRAPPC12 OR4X2 SAA2 RSL24D1 SLC4A5 PHYHD1 ARHGAP29 FBLIM1 ZGRF1
MARS2 ARTN GUCA1ANB-GUCA1A RSPH10B2 GPA33 KLHL5 LRIG3 PRCP PTGFRN MS4A10 GNL3 INTS2 GFRA1 STK24 DGAT2 PXMP2 PPIAL4D PPIAL4G TOM1 PPIAL4H RANBP10 SOFU1 LHFPL1 GJA1 CASD1
ZNF69 SPEF1 MACC1 SMAD4 GLS2 OR10T2 CENPC PRAMEF4 RAB21 FAM47B NHLRC1 DYTN TMEM174 H2BC12L OR10G8 AMY2B ARHGAP33 RNASEH1 ZSCAN5C TMEM50A RSRP1 GPR88 OR7A17 MBD3L2B PPP1CB
GLIPR1 PRAMEF8 SLC38A3 MUC5AC EED NDUFB6 RAB2B FGGY OOSP2 DEFB126 MMP1 LDHD TDG UQCC6 GOLT1A NUDT12 DBNL SENP7 FXR1 RPL21 OLR1 GZMA LGALS9C SPARCL1 ABCC11
LLPH OR2A25 POC1B-GALNT4 ZNF804B UBAP2 BMP4 COL15A1 CXCL10 B4GALT3 CLCN3 NEK1 FERRY3 RBAK-RBAKDN OTOR RIBC1 DIS3 KCNMB3 OR2B8 NKTR SCN8A TASL TRAT1 ARMH2 CORT NEB
TRIM66 OR5H14 PIGK TCEAL8 DNM3 OSER1 CLEC1B HSPA4L SSMEM1 ANO5 ZFP37 CENPVL1 UBD ZNF585A CPA6 HSFY2 KCTD18 SELENOF TRIM51G PCDHGB4 CEP126 TGDS CDH18 PRPF38B STOML3
PTOV1 AGXT GPER1 MTERF1 RPL27 EXOC4 MON1B SPATA16 POTEG DMRTB1 LRRCC1 RAPH1 DAAM2 MAPK7 THBS2 CRACR2A SFI1 TANK OR8G3 SLC25A31 KLRC2 CDY2A PCDHB9 PCDHGB7 SLF1
BCL2L15 PPP2R2A CSDE1 ZNF79 SF3B3 COG4 RGPD1 CRLF2 PLCB1 ADORA2A POTEI CPQ OR5L2 TRIM26 PLSCR2 ETFB RIN3 IL1B ASIC5 HTR5A TFEC GNRHR CHMP4B LDOC1 AMOT
DDX60 TNS4 H2BC12 WSCD2 NAGA CERCAM ZNF286A AGFG2 CFAP61 SYTL5 GPX5 MAP4K4 CYSLTR1 STC1 PHKB XPNPEP2 TBP DHX35 TRAPPC6B SPATA12 HMBS F12 ATIC MYO1A DNALI1
DAO OBP2A VPS33B KLB MRPL16 OGDH NDUFAF5 RRP12 OR4C11 SPOUT1 CDH23 CAGE1 CDHR2 LMNB2 RIOK1 MLPH CEACAM19 ART3 RIMS3 LDLRAD4 RPP21 GSTM4 RUNX1 ESF1 NANOS1
OCIAD2 FES TMEM26 ALOX15B MUC20 CASP5 IKBKB MED25 THUMPD3 TSPO2 HIF1AN AKR7A2 ABLIM3 RDM1 VAC14 AP4S1 SOCS5 ENTREP1 RPA4 PRAM1 GNAT1 PCDHB14 KLHL4 RAD52 QRSL1
ZNF354C RTN4IP1 PHF24 FAAH2 SLC51B VPS37A PFKFB3 PEX10 NIPSNAP3B THUMPD1 TMEM94 TMUB2 SLC7A9 PKNOX1 PCMTD1 SGPL1 LHFPL2 UBE2A MRPL37 XCL2 PTN ANTXR1 PITRM1 BTN1A1 ATL1
ANKRD42 SLC35A3 TAF1D GPM6B ZNF215 SZT2 KRTAP13-1 PCBP1 RGS5 ALDH6A1 XPR1 PCDHB3 LRRTM3 FCGR2B RPAP2 GALC B4GALNT2 GALNT2 TMEM176B FANCE SPNS1 WFDC2 GPR52 RALGAPB GBP2
S100A13 MYF6 SEPTIN2 USP32 VCPIP1 GYG1 EDN3 SLC35E3 OIP5 GLYATL1 PLPPR3 CASP8 ACKR5 HBP1 OR4P4 NBDY EXOSC7 NOXRED1 STAM SMARCA1 MYCBPAP CAPN13 LYN INVS PMCH
MC2R PDE6C PDE12 OR2T5 NKIRAS2 SLC39A12 BUB1B-PAK6 ZACN NAAA DPY19L3 PCDHGA7 SP2 OR10S1 NSG1 SPACDR HGH1 ABCF3 EMB RTP4 ZCCHC8 FPR2 TET2 COL4A2 OCLN GPATCH2L
PHF6 ATXN1L CCNT2 SERTM2 SH3BGRL HMGN5 GABRA1 KRT1 IVD RNF138 OR51T1 COX18 FUCA2 CD48 THOC1 ADD3 UPK1B HLA-DMB OR14C36 BDH2 FAM3C FSIP2 NAIP ARMCX5-GPRASP2 F13B
CPM GYPB SDHB CCDC175 OR4C15 CXCL2 RNF17 SCGN SNAP29 FBXO25 NEK7 NXT1 TRIT1 HTR3B ZBTB37 TFF1 OR10G7 CD3D LIPM OR5H1 FKBP5 H1-4 OR2T12 STXBP3 RNF146
ANKUB1 GP9 POU5F1 RNF212B HERC3 ANTXR2 NKG7 NDUFA2 MIA TENT5D BRF2 IL6R MTFR1 MAP2K7 SF3B5 KCNT2 PSMD1 STK4 MINDY4B RTN4 BCL6 PJA1 ARL14EPL MRPL44 RAMACL
TTC12 CHID1 ZNF623 SMIM23 NLRP3 PRDX2 KRTAP4-8 KRTAP4-11 ORAI2 OCEL1 SLC6A11 GYS2 CUL5 CMKLR2 HAUS1 ATP5F1A PRAF2 CCM2 ZNF253 WDR19 PLA2G4F OVCH1 PCP4L1 PPL ERBB3
SCRT2 TMEM119 WDR4 TAS2R41 PUM3 GAL3ST1 NPEPPS MSANTD3-TMEFF1 RPP30 H2BC1 GNB2 SLC36A2 TMED2 MFSD11 MUSK NPM1 THEMIS2 PPM1D TARM1 DLK1 ATG9B OR2L3 TOR1AIP2 ATOX1 MDFI
SLC10A7 AIFM2 NME6 LYRM2 TAF1C BZW2 CSP2 CHTF8 DERPC PCYOX1 KLK2 OR5BS1 MYDGF MYOZ3 STEAP3 WDR55 KLF15 TMEM126B KRTAP20-4 PLA2G7 APLNR MZB1 KLK1 GCNT7 MAP7D1
NAA60 ZNF597 PROX1 NEIL1 CARHSP1 MRPL43 PADI6 MEIOB CHRNB3 F7 ADCK1 IFITM2 OR7C2 SPDYE16 SLC2A9 SPEM3 CPLX2 CHMP6 MED30 PRR15 SCAND3 SAMD8 ALKBH8 KRTAP4-2 CRISP2
IFNL3 LAP3 CYP2C8 MAP3K14 ACSM5 ASCL1 GALP SLC25A48 PLEKHO2 ISLR2 LPXN VRK1 GRPR DRAXIN DUS2 LSM14A SNX11 NUGGC ZNF207 MRPS23 RBM25 CRTAC1 DDB2 TOMM40 ARHGAP27
APOL6 KCNG4 LSM6 TIGD1 EIF4E2 MYADML2 SLC6A14 SLC7A7 GSTP1 ZNF485 CLCN2 S100PBP PIGL TAF12 LAPTM4B MRPL42 CETN2 NICN1 CALCOCO1 GMPR2 SLC5A4 PGBD4 PTPRQ UBE2E2 TYMS
CETP TARDBP EXOC8 CRYGB IVL FSCN3 EIF4G1 SPRTN CIPC CUL4B PAH USP17L8 NAE1 LRIG1 FURIN ZSWIM9 MCTS2 PDK4 CA5A PLAC1 DOC2A ZAP70 BTN3A1 TLCD3B CLASP2
NDUFS4 CDC42 SGPP2 NSFL1C TIMELESS DNPH1 FBXO40 PRMT6 USP25 RERE SEMA3A CLEC6A NOPCHAP1 OR52P1 ZNF875 OR4A47 EBLN2 TBPL1 OR2A7 CLIP4 LVRN NOL6 ZNF174 ZSCAN32 C2CD4A
PIGH GABRG2 IFT122 ANAPC15 AAAS MRPL49 CCDC141 FAU ART5 PLOD3 GDAP2 MAB21L3 BECN1 GNG10 PPARG NPY4R2 SHOC2 CBFA2T2 SMARCAD1 VWC2 PGM2L1 OR52W1 PAX2 ACKR4 VIM
CLEC4G DTWD1 CATSPERB ATG5 CGB5 MAP3K13 IFNL1 NCF4 CRB2 HERPUD1 SLC6A4 UGT2B4 CAPN3 KIF7 ATP1B2 ZCWPW1 ATP5ME PLAAT2 NAA15 KIT RNF207 PI3 KLK6 PDRG1 DPP3
OR56A4 FUT4 DDOST PIWIL4 CLDN2 MRPS31 FAM240A ITGA7 BLOC1S1 URI1 RP9 GAD1 BLK BBS9 SLC2A5 SPRR2D DDX3Y TMEM144 MTLN ART4 AREG MBNL1 OR2I1 IGDCC4 PTRHD1
PSMB2 CENPO TERF1 RHPN2 DSCAML1 OR2T1 BCLAF1 CRYBA1 EXOC6 ANO6 SLC8A1 WFDC13 PDCD1LG2 PTHLH MID1IP1 MATR3 DUSP14 KRT20 NAPSA CSNK1A1 ZBTB3 ATP2B4 TBC1D26 HLA-DRB3 CLCA2
IFNG PDP2 CRISP1 PTCHD1 SELE SPANXN1 CTBP2 IFT54 NLRP7 TM4SF20 DCAF4L1 ZNF208 GGTLC3 RBMS2 FHIP2A ZNF723 FAM151A LRRC37A3 AASDH UXT FAM187A TNS1-AS1 FAM237A LCE1B H2AC19
HCN3 STRADB DEPDC4 IL13RA2 DDX53 P2RY12 GAL3ST4 ASAH2 IL17C GUF1 KIAA1586 MLLT11 WDR17 SYMPK TTC9 ELSPBP1 NUDT15 MCCC1 MND1 KCNK6 NPVF RPL29 PEX11B PTPN4 CXCL12
LY6K MIEN1 HOOK3 PIKFYVE HOXB7 STX18 IGFBP1 PLSCR3 CXCL5 TFB1M WDR5B UGT2B11 PRAMEF10 EPX AKR1A1 PRDX3 ACSM6 SCARB2 ST6GALNAC1 NUP214 KRTAP20-2 BABAM2 PAPSS1 CYP11B1 CES1
NR0B2 FAM90A23 FAM90A7 FAM90A11 FAM90A24 FAM90A22 PER2 RERG KRTAP29-1 NACA SCN11A WDR48 GIMAP5 ZDHHC13 PRKCG PRORP MMP7 KRTAP4-9 NANOS2 WNT2B CCDC43 LRAT TAAR6 EMC1 OXTR
WASHC3 MORN5 RENBP KLF17 SELENOK TMEM225B CLEC18A FGG TTC19 RCOR3 ZSWIM7 ING5 DTYMK H3-3B TLR10 NCF2 ACOT8 DCSTAMP MCF2 OPN1MW3 SPAG11B KHSRP CPNE9 PI4K2B OR52E2
PPIC PPP1R17 OR52J3 CCDC47 TMEM31 PTGDR MDH2 ROBO4 INHBE RC3H2 CXCL14 TMEM141 THEMIS LATS1 FHAD1 IL2RA EPHA10 RPS6KA1 SYNPO2L OR6C4 SRP72 SLC1A3 SNRNP200 RHAG OLFM4
ECSIT PDE6A SETD7 PLIN3 PTPN14 SLC16A7 EFCAB5 METTL22 OR11H1 OR11H12 AEN ZHX3 TRIM23 PATE3 ABCD3 VPS35 DBT TCEAL6 OR4D9 M1AP FABP1 PMPCA MAP1LC3C RETREG2 ENTR1
DNAJB6 NENF FANCD2OS AMPD2 PIMREG TMEM278 DLGAP5 GNG2 EPB41L3 LRRC74A ANGEL1 CCNB3 CAMKV SPMIP8 SLC6A1 SLC17A4 PLA2G4B OR13A1 LONP2 CD36 AADACL2 SEMA3G PEDS1 RAB27A FILIP1
FFAR4 ABCC5 PIGB TMEM70 CAMK2B STK16 CTAGE15 GLB1L PPP5C DCLRE1A INTS4 MMS22L OR2A2 NHLRC2 RAB4A-AS1 LZTS3 ACSBG2 MYADM LYG2 GSDMC KLHL2 ZNF138 DHX34 RSPH1 SYCE2
CASP10 PPP2CB INSIG2 MAPK8IP3 DAPP1 MYOCOS NDUFA7 RPS28 TNFSF10 CD200R1 RPS21 AQP10 DRG2 RPL23A GIMAP7 GTF2E2 SPC25 RAB34 MEAK7 IFI27 CEP63 SLC17A6 SYS1 KRTAP13-2 NUBP2
INSL5 CYP1A1 TTC21A UCK2 TBC1D2 COL24A1 MICOS10 CIMIP1 ZNF655 SLC39A6 RBBP9 LDB2 WDR18 CLEC9A TICRR SNX31 ARMCX2 COL5A3 NCAPH PIK3R6 ARGFX MTERF4 FKTN GOLGA4 RNF14
CATSPERG OR1N2 ST3GAL5 FBXO27 IHO1 GPHA2 RAB5C CDH15 LAMP1 LPO GRXCR2 FFAR3 NAXE CCDC70 ZNF417 FAM135A TAF2 MMP9 LYZL2 MRGPRX1 CMSS1 OR5AN1 TBL1X IGSF22 TAF11L3
NMT1 NBPF8 NR2F2 LRTM1 GRPEL2 APOBR UGT1A8 ZNF527 DEFB131A GTF3C6 UHRF1 ATAT1 KPNA6 CEP78 IGHMBP2 SMC4 DHX38 NR4A1 MAP2K4 MRPL21 ARRDC5 CRTC2 NPIPB9 DEFA5 ERCC4
DCAF8L1 TPM4 KHDRBS1 GLYCTK AASDHPPT CRTAM FLII IFNA14 GAL3ST3 MT2A FPR3 CPAMD8 TRIM6-TRIM34 LMAN2L FER1L6 TRIM38 CD84 OLFML2A DNAJC5G TIMM13 GPHN H2AX FAM234A OR8U3 ACTR3B
RFC2 ACOX3 XCR1 CDK10 UBE2B CDKL3 TGIF2 FCRL3 CNPY3 OR5T2 HHIPL2 SLC35G2 IGFL3 SYCP2 ZNF639 ASB7 FMOD SDR39U1 GARS1 HERC6 EID2B RAB7A NDEL1 FANCC LHFPL5
VKORC1 NECAP1 OR4K17 EGF OR6N2 NBPF26 GSTA1 TMEM182 OIT3 RIT2 NOTCH2NLC MAP3K4-AS1 SLC67A2 MSMB CAPZA1 FCAMR DIDO1 DZIP3 CATSPER2 CIP2A CSF2RB RNASE11 MAMDC2 TPST2 TEX51
AP2B1 SNAPC1 PRAMEF11 RABGGTB GPNMB MYL5 LIMD1 WWTR1 NME7 BLZF1 EHD3 TPD52L3 TMED6 BRPF3 PGLYRP3 KIFC1 ZNF750 NLRC4 ACSM4 PRKAB2 AKR1C4 CABYR P3R3URF LNCEGFL7OS NCOA6
AKR1B15 MMRN1 PODN RTP2 ZPBP2 OR4K3 SPINK2 NDUFAF4 LGR5 SRSF9 RAB11FIP2 BMP15 MYL4 PLSCR4 ADRB2 GDF3 KRTAP27-1 SPDYA SLC25A2 TECR SPATA31F1 MFN1 PCDHB16 OR6F1 GZMK
SMIM26 CXCL13 NXF1 NCK1 ZNF304 SORBS2 KRT7 NUP85 CLEC2D OR4E1 OR4N5 MUL1 RGS20 GLRX5 CIDEC NUP133 FAM161A FABP5 LRCH1 ZNF800 TRMT11 HTR3C TRIM39 GRAMD2B ITGB4
TSNAXIP1 NHS TMEM126A NXF2B OCIAD1 DERL2 ETV1 AMHR2 ZG16 CSNK2B MYCBP2 EIF3E EMC2 CRB3 GLIPR1L2 RPN1 MYLK2 SLC19A1 STX5 PLA2G4A GPR171 SUMF2 MAP2K5 OR11H2 SLC11A2
RFLNB ZNF84 IKBKG NDUFB3 TMLHE HYCC2 CT55 UMPS ZNF582 LAMTOR2 CD180 CCDC83 YTHDC2 TRIP10 PALLD CLCA4 KCNU1 PRRG4 IGSF9 KLF8 RNF141 OR6B1 AMY1B CHCHD4 KCMF1
HPSE CYP2C18 PRAP1 ISG20 BBIP1 DAZAP1 ANAPC11 ACOT9 LDHAL6B WDR13 STIM1 COQ4 WDR3 PRSS3 TMEM45B FGF7 UMOD COBLL1 MTRF1 DRC1 NUP62 SLAIN1 ALDH8A1 PPBP RICTOR
BFSP1 TPRN DSTN CHIC1 OR5B2 OR4A15 COLEC11 VIRMA RPAIN DDI2 TAC4 TAX1BP3 MEI4 SPIN2A IFI6 POU5F1B CTSG SLC39A8 PXMP4 LTK SCAMP4 BOK ANKDD1B ASB16 COX8C
GPRC6A SMIM21 KDM3A SPOCD1 CSNK1G1 GLUL HEMK2 SERPINC1 ANKRD44 PDIA6 DPH3 GFM1 NOX3 OXNAD1 PPY BTRC TREM2 SERPINH1 ADGRB3 C1QTNF9B PANK2 FKBP15 ITGB6 SLC31A1 OR2K2
AP1AR SPATA31G1 MRPS18A ALG1L2 TOR1AIP1 THTPA RHOXF2 WTAP SLC22A16 ERRFI1 SNAPC5 HSD17B11 SLC16A4 SYT10 PTPRB CEP128 RNASE1 UBE2E1 NTS GRIK1 DNAJC8 SMARCA2 TBR1 IL13RA1 HCN1
PBRM1 HAVCR1 LRRC8C NSMCE4A BTN2A1 ACTR3 OR5T3 RNF31 ZNF649 ARHGEF10 DUSP16 TRIP4 SLC35A5 PCLAF ZNF548 COL28A1 SH3RF2 GUCY2F CTNNB1 SH3BGRL2 PCDHB1 CARD18 PRKAR1A MS4A12 SOAT2
COX11 RALYL STXBP4 ECI1 CTXN3 CNTLN APELA CSNK1G3 SDC2 TIMMDC1 SAC3D1 PYDC1 AP2M1 ACAP1 TSPYL6 SLTM MRPL53 CYTIP ST3GAL4 RMDN2 VWA3A CCDC7 KLHL25 TBC1D22B SNX7
USP30 ZDHHC18 NUFIP1 GPALPP1 PIK3CA UGT1A10 PHETA1 OR13C4 RYR1 CNOT8 BORCS8 G6PC1 MT1F GPD1L TLE7 DPH2 CHRNA2 MAP4K2 TUSC3 OSBPL8 TIMD4 PDCD11 CRCT1 ATPAF1 AIMP1
CYCS ATP5MK CPHXL HECA RPL19 ZWINT CD101 OR4K5 MORF4L1 SCGB1D2 MPLKIP CHD1L THG1L UBE2QL1 FMO5 TOGARAM1 MT1H RASSF9 DPPA3 UBTFL1 PCDHGC5 MYH1 GOLGA8K BRIP1 AUP1
EBLN1 SMCO1 CST11 SOAT1 CYP27B1 TMEM176A GDPD4 PDXP LMOD2 OAZ1 JSRP1 PCDHGB5 FAM234B WFDC8 CPNE8 S100G TMPRSS6 FSCB CFHR4 TNFSF11 PTGES OR6C70 F5 HTRA2 GK
CSRP1 CEP162 PRSS37 NUDC ADGRA3 CSTF2 GPATCH3 ZNF469 URAD TMC2 PPIL4 CLHC1 OR52I2 SASH1 RPL10A RGS16 GTF2IRD1 UFL1 SMG8 CHP2 SDCBP SPCS3 ZNF397 DCAF4L2 ANKRD36
VASH1 GK2 RNF144A JCHAIN ZNF280B BICD1 RUNX2 BOD1L1 CD163 CHMP5 CALHM1 EIF3CL ZFAND1 UBE2D3 CIB4 TTC8 RPL27A CISD2 CHEK1 GPBP1L1 STMN2 PATE4 CYTL1 TMEM178A DDX50
MYOM2 RAB28 SMPDL3A PSMB5 DEFB106A CYP4Z1 CNTNAP4 KLRC3 HS2ST1 PSMD2 SS18L2 RXFP1 COMMD2 OR4X1 PCDHGA10 TTC14 DAPK2 CARNS1 AKNA CD200R1L OR5D13 WFDC9 SH3TC2 FASTKD3 ZNF510
HLA-DOB SCML1 PPP1R8 MRPL50 PARP6 TRIM24 NEIL3 SNAPC3 ABCC1 ANGPT1 OR5K4 DEFB131B EREG KRT76 SLAMF1 KNL1 ADAP2 RASGRP3 MYL1 IFT140 MYH8 BTBD7 CRAMP1 PCNX4 TEX44
OR5B3 P2RY13 CDC14A NDUFA5 LACC1 USP17L10 MGAT4D SMARCE1 USP17L1 RPS13 ARFIP1 PILRA ARMH4 DEFB135 PIK3R2 GABRG1 EDRF1 CCDC180 TMEM209 TAS2R43 TAS2R46 ZNF41 OR4F3 IMPG2 PALS2
POC5 DVL3 CPSF6 RNF43 SERP1 SELENOT PON2 CCKAR ITGAD NR1H3 CBLN2 TMEM242 BSCL2 OR56B1 LRRC31 FLNC IL17F LEPROTL1 CT83 ABCA13 DISP1 TRIM13 H2AJ CLEC1A B9D1
ANKRD7 GABARAPL1 DARS2 ABCC9 ZCCHC10 PARD3 SLC24A5 SNAI1 MAPDA DENND2B FUT8 CDC23 GPR22 DOK1 OTOS UGT3A2 POTEC CACNA1C ARL5C NSF YWHAB CFAP53 ZFYVE26 TMEM191B DDO
DPP9 FABP7 ARMC8 ABCG8 VDAC2 FLRT3 PLA2G12A DPH6 FYB1 JPH3 SLC25A27 CYP39A1 TRAPPC4 COL6A5 RPS25 SLC4A1AP EDNRB SUPT7L SLC22A7 SPRY1 ATP10D SUCO TMEM243 RBM15 TMEM204
MOCOS MCCD1 EVI2A DMD CCL20 LILRA1 SYNGAP1 INSYN2B AADACL3 SLC22A1 PLAAT1 LIMS3 LACTB CALD1 NCR2 OR51B2 TOPORS DEFB105B OR10C1 SRPK2 HLA-DQA1 CDY1 POTEB3 CCL19 RNF215
CLDN7 EEIG2 OOSP4A GNAT2 APOBEC3H SHLD1 PRKCH DAG1 SH2D1A LGALS9 USP44 IRAG2 OXSM NSUN5 ASAP1 DSCAM LHFPL3 SMC1A OR51E2 OR51C1 KRTAP16-1 TGFBR2 PDE1A TMEM179 UROS
CHRNA6 LIPH OR10X1 INPP4B SYT9 ADAM32 TMEM270 ADH5 TBC1D22A SLC25A38 NLGN4Y DCAF17 MMP27 FRMD5 TNFRSF17 STT3A PCDHGB2 TTLL2 SYDE1 PAGE5 OS9 PRNP RFTN2 RARS2 ORC3
PCDHGA9 KLHDC2 SGK1 UGT2A3 GTF3A CCDC198 OR2M7 ADH7 TENT2 PYDC5
